Compounds and their targets, Probes & Drugs
Organism: Homo sapiens

SMP-797: ACAT1 (inhibitor; biochemical pActivity 7.51); SOAT1 (cellular pActivity 7.51)
PMID16242323C15a: ACAT1 (inhibitor; biochemical pActivity 7.85); SOAT1 (biochemical pActivity 7.85)
SM-32504: ACAT1 (inhibitor; biochemical pActivity 7.96); SOAT1 (biochemical pActivity 7.96)
PMID16242323C15b: ACAT1 (inhibitor; biochemical pActivity 8.08); SOAT1 (biochemical pActivity 8.08)
PMID16242323C16: ACAT1 (inhibitor; biochemical pActivity 8.27)
Liproxstatin-1: ACAT2 (biochemical pActivity 7.66)
PD004513: ACCC (biochemical pActivity 4.22)
PD004511: ACCC (biochemical pActivity 4.6)
PD004515: ACCC (biochemical pActivity 4.67)
PD004811: ACCC (biochemical pActivity 4.92)
PD004512: ACCC (biochemical pActivity 6.48)
PD004810: ACCC (biochemical pActivity 6.48)
PD004514: ACCC (biochemical pActivity 6.9)
PD178597: ACE (biochemical pActivity 10.0)
PD187343: ACE (biochemical pActivity 10.0)
Pro-Gly-Pro: ACE (biochemical pActivity 4.01)
H-Ala-Tyr-OH: ACE (biochemical pActivity 4.06); SLC15A1 (cellular pActivity 4.22)
SQ28603: ACE (biochemical pActivity 4.5); MME (biochemical pActivity 8.03)
PD214679: ACE (biochemical pActivity 4.52); SLC15A2 (cellular pActivity 5.16)
H-Val-Tyr-OH: ACE (biochemical pActivity 4.66); SLC15A1 (biochemical pActivity 4.0; cellular pActivity 4.0); SLC15A2 (cellular pActivity 5.6)
Nicotianamine : ACE (biochemical pActivity 4.73)
(Rac)-δ-Viniferin: ACE (biochemical pActivity 4.77); PTGS1 (biochemical pActivity 5.33); PTGS2 (biochemical pActivity 5.25)
ORE-1001: ACE (biochemical pActivity 5.0); ACE2 (inhibitor; biochemical pActivity 9.36; cellular pActivity 9.36)
H-Val-Pro-Pro-OH: ACE (biochemical pActivity 5.1); SLC15A2 (cellular pActivity 4.64); SLC15A1 (cellular pActivity 4.0)
IPP: ACE (biochemical pActivity 5.3)
PIVOPRIL: ACE (biochemical pActivity 5.43)
PIVOPRIL: ACE (biochemical pActivity 5.44)
H-Ile-Trp-OH: ACE (biochemical pActivity 5.7)
Dipeptide 2: ACE (biochemical pActivity 5.8); DPP4 (biochemical pActivity 4.18); SLC15A1 (cellular pActivity 4.2)
TEPROTIDE: ACE (biochemical pActivity 6.66)
GSK-812397: ACE (biochemical pActivity 6.71); ENV (cellular pActivity 8.74); CXCR4 (biochemical pActivity 8.62; cellular pActivity 8.62)
PD129356: ACE (biochemical pActivity 6.86); ECE1 (biochemical pActivity 7.11); MME (biochemical pActivity 7.8)
Glu-Trp-Pro-Arg-Pro-Gln-Ile-Pro-Pro: ACE (biochemical pActivity 7.0); REN1 (biochemical pActivity 6.1)
PROPOXUR: ACE (biochemical pActivity 7.05); ACHE (biochemical pActivity 5.94); ALDH1A1 (biochemical pActivity 4.5)
PD011337: ACE (biochemical pActivity 7.42)
SA-446: ACE (biochemical pActivity 7.44)
CERONAPRIL: ACE (biochemical pActivity 7.44)
IDRAPRIL: ACE (biochemical pActivity 7.48)
SQ-26332: ACE (biochemical pActivity 7.52); MME (biochemical pActivity 6.4)
GEMOPATRILAT: ACE (biochemical pActivity 7.92); MME (modulator; biochemical pActivity 7.2)
